# iron ion export across plasma membrane

Organism: Gallus gallus
Source: Gene Ontology annotations
Aspect: biological process
Evidence codes: IEA electronic annotation

The directed movement of iron ions from inside of a cell, across the plasma membrane and into the extracellular region.

Genes annotated directly (1):
- SLC40A1 (solute carrier family 40 member 1): involved in, IEA

Identifier: GO:1903988
Parent terms: is a iron ion transmembrane transport; is a export across plasma membrane
